Organism: Homo sapiens
Source: Enrichr library Virus-Host PPI P-HIPSTer 2020
Set type: human proteins that interact, or are predicted to interact, with a virus or viral protein
Resource: http://phipster.org/

Genes (54):
AP2A1, APP, ARHGEF4, ATM, B2M, BAG3, BRCA1, CD8A, CDK2, CSNK2A1, CTNNB1, EGFR, EP300, ERBB2, ERBB3, EZR, FLNA, FN1, GRB2, GRK2, HLA-A, IGSF8, ITGA4, KIR3DS1, LGALS1,
LILRB1, LILRB2, MSN, NFKB1, NPM1, PIK3R1, PSMB6, RELA, SFN, SQSTM1, SRC, STAT1, STAT3, SUMO1, SUMO2, TARS1, TERF1, TERF2, THBS1, TRIM21, UBC, UBD, VCAM1, YWHAB, YWHAE,
YWHAG, YWHAH, YWHAQ, YWHAZ

Set: Norovirus Hu/GII-4/CGMH23/2010/TW major viral capsid protein (gene: VP1)
